# urinary bladder cancer (part 1 of 2)

Organism: Mus musculus
Source: Rat Genome Database disease ontology annotations
Evidence codes: EXP inferred from experiment; IAGP association of genotype and phenotype; IDA direct assay; IEP expression pattern; IMP mutant phenotype; ISO sequence orthology

An urinary system cancer that results in malignant growth located in the urinary bladder.

Genes annotated directly (411):
- Abcb6: ISO from ClinVar PMID:28492532
- Abcd4: ISO from ClinVar PMID:17576681
- Ace: ISO from ClinVar PMID:25741868
- Ache: ISO from CTD PMID:29644616
- Ago3: ISO from ClinVar PMID:28492532
- Agpat2: ISO from ClinVar PMID:12765973
- Agrn: ISO from ClinVar PMID:25741868
- Akt1: ISO from CTD PMID:36115647 | disease progression, ISO PMID:18190825
- Alk: ISO from ClinVar PMID:25741868
- Alox12: ISO PMID:14532840
- Amacr: severity, ISO PMID:18648853
- Amfr (autocrine motility factor receptor): ISO from ClinVar; ISO from CTD PMID:9241080
- Ampd2: ISO from ClinVar PMID:25741868
- Ang: ISO PMID:15329320; ISO PMID:15912517
- Ankfy1: ISO from ClinVar; ISO from CTD PMID:26039340
- Ankk1 (ankyrin repeat and kinase domain containing 1): ISO from ClinVar PMID:25741868
- Anks3: ISO from ClinVar PMID:25741868
- Anpep (alanyl aminopeptidase, membrane): ISO from CTD PMID:26039340
- Anxa2r2: ISO from CTD PMID:26039340
- Apex1: susceptibility, ISO PMID:19041121
- App: ISO from ClinVar PMID:28492532
- Aqp3: ISO from ClinVar; ISO from CTD PMID:22306368
- Areg: IEP PMID:11133810; ISO from ClinVar | disease progression, ISO PMID:11507076
- Arhgef15: ISO from ClinVar PMID:28492532
- Arid1a: ISO from ClinVar PMID:21163964; ISO from CTD PMID:21822268
- As3mt: ISO from CTD PMID:22747749
- Asap1 (ArfGAP with SH3 domain, ankyrin repeat and PH domain1): ISO from ClinVar; ISO from CTD PMID:26039340
- Asxl2: ISO from CTD PMID:24121791
- Atm: ISO from ClinVar PMID:10864201; ISO from ClinVar PMID:23807571; ISO from CTD PMID:24121791
- Atp5f1d (ATP synthase F1 subunit delta): ISO from CTD PMID:26039340
- Atp5mc2: ISO PMID:26929985
- Atp7b: ISO from ClinVar PMID:10447265
- Atr (ataxia telangiectasia and Rad3 related): ISO from ClinVar PMID:15987455
- Aurka: ISO from ClinVar | disease progression, ISO PMID:18485461
- Axin1: susceptibility, ISO PMID:31143301
- B4galt1: ISO from ClinVar PMID:28492532
- Bap1: ISO from ClinVar PMID:16199547; ISO from CTD PMID:25231345
- Bax: ISO PMID:18452128
- Bcl11a: ISO from ClinVar PMID:25741868
- Bcl2: ISO PMID:18094410; ISO from CTD PMID:36115647 | severity, ISO PMID:18342927
- Bcl2l1: disease progression, ISO PMID:18342927
- Bfsp1: ISO from ClinVar PMID:28492532
- Birc3: ISO from CTD PMID:12926068
- Birc5: IMP PMID:18089718 | disease progression, ISO PMID:17905101
- Bmper: ISO from ClinVar PMID:28492532
- Bptf: ISO from ClinVar; ISO from CTD PMID:24121791
- Brca1: ISO from ClinVar PMID:11504767; ISO PMID:18094410
- Brca2: ISO from ClinVar PMID:11056688; ISO from ClinVar PMID:17924331
- C2cd3: ISO from ClinVar PMID:24997988
- C6: ISO from ClinVar PMID:16199547
- Ca9: disease progression, ISO PMID:14520462
- Cacna1e: ISO from ClinVar PMID:25741868
- Calhm1: ISO from CTD PMID:26039340
- Casp3 (caspase 3): disease progression, ISO PMID:17267327
- Casp9: disease progression, ISO PMID:19252927 | susceptibility, ISO PMID:19412632
- Cat (catalase): ISO from ClinVar; ISO from CTD PMID:35764155
- Cav1: severity, ISO PMID:12866378
- Cbx7: severity, ISO PMID:18984978
- Cc2d1a: ISO from ClinVar PMID:25741868
- Ccnd1: ISO from ClinVar; ISO PMID:12372886; ISO from CTD PMID:36115647
- Ccnd3: disease progression, ISO PMID:16482499
- Ccne1: ISO from ClinVar; ISO from CTD PMID:20972438 | disease progression, ISO PMID:18047954 | severity, ISO PMID:16739882
- Ccng1 (cyclin G1): ISO PMID:27982046
- Cd40lg: treatment, IDA PMID:16361570
- Cd44: ISO PMID:16321281
- Cd82: ISO from ClinVar; ISO PMID:17290345 | disease progression, ISO PMID:14706010
- Cd9: ISO from ClinVar | disease progression, ISO PMID:14534881
- Cdc25a: ISO PMID:17145867
- Cdc25b: ISO from ClinVar | disease progression, ISO PMID:19383904
- Cdh1: ISO from ClinVar; ISO PMID:17167984; ISO from CTD PMID:17520682 | disease progression, ISO PMID:17760743
- Cdh13: ISO PMID:18094410
- Cdk1: ISO PMID:17145867
- Cdk4: ISO from ClinVar; ISO PMID:16896691 | disease progression, ISO PMID:11971182
- Cdkn1a: ISO from CTD PMID:18640142; ISO from ClinVar PMID:35101336
- Cdkn1b: disease progression, ISO PMID:18334837 | susceptibility, IAGP PMID:18027869
- Cdkn2a: ISO from CTD PMID:12973940; ISO PMID:15897688; ISO PMID:17119258; 1 more
- Cdkn2b: ISO PMID:15590562 | disease progression, ISO PMID:16624482
- Cep104: ISO from ClinVar PMID:25741868
- Cfh: ISO from ClinVar PMID:25741868
- Chd1l: ISO from ClinVar PMID:28492532
- Chd2: ISO from ClinVar PMID:28492532
- Chd6: ISO from ClinVar; ISO from CTD PMID:21822268
- Chd7: ISO from ClinVar PMID:24033266
- Chek2: susceptibility, ISO PMID:17918154 | treatment, ISO PMID:21396995
- Clptm1l: ISO from CTD PMID:19151717
- Cog6: ISO from ClinVar PMID:25741868
- Col1a2 (collagen, type I, alpha 2): ISO from ClinVar PMID:11007540
- Col4a2: ISO from ClinVar PMID:22209247
- Col6a3: ISO from ClinVar PMID:28492532; ISO PMID:30066698
- Comt: ISO PMID:15596044
- Cox10 (heme A:farnesyltransferase cytochrome c oxidase assembly factor 10): ISO from ClinVar PMID:28492532
- Crebbp: ISO from ClinVar PMID:16199547; ISO from CTD PMID:21822268
- Csf3: ISO from CTD PMID:17515069
- Ctnna1: ISO from ClinVar | disease progression, ISO PMID:17760743
- Ctnnb1: IAGP from MouseDO; ISO from ClinVar PMID:10213482 | disease progression, ISO PMID:17175927
- Ctsb: ISO PMID:15183956
- Cxcl15: ISO from ClinVar; ISO from CTD PMID:22015448
- Cxcr2: ISO PMID:19252927
- Cyb5r3: ISO from ClinVar PMID:25741868
- Cyp17a1: ISO from CTD PMID:35764155
- Cyp19a1 (cytochrome P450, family 19, subfamily a, polypeptide 1): IMP PMID:17406000
- Cyp1a1: ISO PMID:18979064; ISO PMID:21990318
- Cyp1b1: ISO PMID:21990318
- Cyp2c55: ISO PMID:16985032
- Cyp2c65: ISO PMID:16985032
- Cyp4b1: ISO from ClinVar; ISO from CTD PMID:18713828
- Dapk1: ISO from ClinVar; ISO PMID:12124340
- Dars2: ISO from ClinVar PMID:25741868
- Dchs1: ISO from ClinVar PMID:25741868
- Dnmt1: ISO from ClinVar; ISO PMID:14634451
- Dpyd: ISO from ClinVar PMID:10071185
- Dusp1 (dual specificity phosphatase 1): disease progression, ISO PMID:17690186
- Dysf: ISO from ClinVar PMID:17576681
- E2f1: disease progression, ISO PMID:20421545
- Eef1e1: disease progression, ISO PMID:24917520
- Egfr (epidermal growth factor receptor): ISO from ClinVar; ISO from CTD PMID:11723127 | disease progression, ISO PMID:16685269; ISO PMID:18006009
- Elmod3: ISO from ClinVar PMID:25741868
- Emc10: ISO from ClinVar PMID:25741868
- Eno2: ISO from ClinVar; ISO PMID:17951193; ISO from CTD PMID:22613180
- Eomes: ISO from CTD PMID:26039340
- Ep300 (E1A binding protein p300): ISO from ClinVar; ISO from CTD PMID:21822268
- Ephb4: ISO from ClinVar PMID:25741868
- Ephx1: disease progression, ISO PMID:19252927
- Erbb2: ISO PMID:16771730; ISO from ClinVar PMID:25994018; ISO from CTD PMID:34291863 | disease progression, ISO PMID:16685269
- Erbb3: ISO from ClinVar PMID:23680147 | disease progression, ISO PMID:16685269
- Erbb4: disease progression, ISO PMID:16685269; ISO PMID:18006009
- Ercc2: ISO from ClinVar PMID:11335038; ISO from CTD PMID:24121791 | disease progression, ISO PMID:25316812
- Ercc4 (excision repair cross-complementing rodent repair deficiency, complementation group 4): ISO from CTD PMID:20062074
- Espl1: ISO from ClinVar; ISO from CTD PMID:24121792
- Esr1: ISO from CTD PMID:16712894
- Esr2 (estrogen receptor 2 (beta)): ISO from ClinVar; ISO from CTD PMID:16700038 | severity, ISO PMID:23612777
- Etfb: ISO from ClinVar PMID:25741868
- Ezh2: ISO from ClinVar; ISO PMID:21539681
- F2: severity, ISO PMID:22236518
- Fanca (Fanconi anemia, complementation group A): ISO from ClinVar; ISO PMID:19237606; ISO from CTD PMID:24121791
- Fas: ISO from CTD PMID:9070496 | susceptibility, ISO PMID:16538171
- Fasl: susceptibility, ISO PMID:16538171
- Fasn: ISO from ClinVar PMID:28492532
- Fbxw8: ISO from CTD PMID:26039340
- Fermt2 (fermitin family member 2): ISO from CTD PMID:21624607
- Fgf1: ISO PMID:11908679
- Fgf2: ISO PMID:11908679
- Fgfr2: ISO PMID:10602477; ISO PMID:16969861
- Fgfr3: ISO from OMIM; ISO from ClinVar PMID:10; ISO PMID:10471491; 2 more | disease progression, ISO PMID:18072261; ISO PMID:18166262 | severity, ISO PMID:18231634
- Fhit: IEP PMID:15591090; ISO PMID:11751381; ISO PMID:15154012
- Fn1: ISO PMID:20012564
- Ggh: ISO from CTD PMID:19815704
- Gjb2: ISO from ClinVar PMID:12792423
- Gli1: ISO from ClinVar; ISO from CTD PMID:20179202
- Glyctk: ISO from ClinVar PMID:25741868
- Gpd1: ISO from ClinVar PMID:28492532
- Gpx1: ISO from CTD PMID:15247771
- Gsk3b: ISO from CTD PMID:36115647
- Gstm1: ISO from ClinVar; ISO from CTD PMID:18505952 | susceptibility, ISO PMID:18544563
- Gsto2: ISO from CTD PMID:22306368
- Gstp1 (glutathione S-transferase, pi 1): ISO from CTD PMID:12500666; ISO PMID:18544563; ISO PMID:21213404; 1 more
- Gstt1: susceptibility, ISO PMID:18544563
- Gstz1: ISO from ClinVar; ISO from CTD PMID:22306368
- H19 (H19, imprinted maternally expressed transcript): IEP PMID:9886562; ISO PMID:11726548; ISO PMID:18262338; 1 more
- Hdac4 (histone deacetylase 4): ISO from ClinVar; ISO from CTD PMID:21507255
- Hif1a (hypoxia inducible factor 1, alpha subunit): ISO from CTD PMID:36115647
- Hk1: treatment, ISO PMID:23893687
- Hmbs: ISO from ClinVar; ISO PMID:16600798
- Hmgb3: ISO from CTD PMID:30639441
- Hmgn5: ISO from CTD PMID:22109888
- Hoxa9: ISO from CTD PMID:26332997
- Hps1: ISO from ClinVar PMID:25741868
- Hras: ISO from OMIM; ISO from CTD PMID:15958052; ISO PMID:16818665 | disease progression, ISO PMID:19762144
- Hspa1a: treatment, ISO PMID:19914824
- Hspg2: ISO from ClinVar PMID:11279527
- Icam1: ISO PMID:7686390
- Ifna: EXP from CTD PMID:1674182
- Ifna2: ISO from CTD PMID:17172406
- Ifnb1: ISO from CTD PMID:2297754
- Ifng: ISO PMID:22906662 | treatment, IDA PMID:11219496
- Igf1: ISO from CTD PMID:19415693
- Igfbp3: ISO PMID:12544349; ISO from CTD PMID:21347663
- Igfbp5: ISO from CTD PMID:26039340
- Igsf21: ISO from CTD PMID:26039340
- Il1b: disease progression, ISO PMID:21308147
- Il1rn: susceptibility, ISO PMID:16698387; ISO PMID:19489682
- Il2: ISO from CTD PMID:1949363 | treatment, ISO PMID:3262172
- Inpp4b: ISO from CTD PMID:29415082
- Invs: ISO from ClinVar PMID:25741868
- Isl1 (ISL1 transcription factor, LIM/homeodomain): ISO from CTD PMID:26332997
- Itpr1: ISO from ClinVar PMID:25741868
- Jak2: ISO from CTD PMID:36115647
- Jup: ISO from ClinVar | disease progression, IEP PMID:11585741; ISO PMID:17363521 | severity, ISO PMID:9783980
- Kars1: ISO from ClinVar PMID:28492532
- Kcnj12: ISO from CTD PMID:34755307
- Kdm4a: ISO PMID:23603248
- Kdm4b: ISO from ClinVar; ISO PMID:21930796
- Kdm5b: ISO from ClinVar; ISO PMID:20226085
- Kdm6a: ISO from CTD PMID:21822268; ISO from ClinVar PMID:23076834
- Kdr (kinase insert domain protein receptor): ISO PMID:12215294 | severity, ISO PMID:12940780
- Kif11: ISO from ClinVar PMID:17576681
- Kiss1: ISO PMID:12547718
- Kit (Kit proto-oncogene receptor tyrosine kinase): ISO PMID:15502806
- Klf5: ISO from ClinVar; ISO from CTD PMID:27514407
- Kmt2a: ISO from CTD PMID:21822268
- Kmt2b: ISO from ClinVar PMID:25741868
- Kmt2c: ISO from ClinVar; ISO from CTD PMID:21822268
- Kmt2d: ISO from ClinVar; ISO from CTD PMID:24121791
- Kras: ISO from OMIM; ISO from ClinVar PMID:12110640; ISO PMID:1553789; 2 more
- Krt16: ISO from CTD PMID:20186695
- Krt5: ISO PMID:7507402
- Lama2: ISO from ClinVar; ISO from CTD PMID:26039340
- Lamb1: ISO from ClinVar PMID:17576681
- Lbr: ISO from ClinVar PMID:25741868
- Lig1: ISO from ClinVar; ISO from CTD PMID:8631603
- Lipc: ISO from ClinVar PMID:28492532
- LOC110806267: ISO from ClinVar PMID:20871597
- Loxl1: ISO from CTD PMID:17456585
- Loxl4: ISO from CTD PMID:17456585
- Lrba (LPS-responsive beige-like anchor): ISO from ClinVar PMID:17576681
- Lrrc56: ISO from ClinVar PMID:16170316; ISO from ClinVar PMID:25741868
- Lztr1: ISO from ClinVar PMID:16199547
- Magea9: ISO from CTD PMID:17290406
- Map2k4: ISO PMID:15665277
- Map2k7: ISO PMID:32601196
- Map3k6: ISO from ClinVar PMID:25741868
- Mapk15: ISO from CTD PMID:26039340
- Mdm2: severity, ISO PMID:27798881
- Mecr: ISO from ClinVar PMID:25741868
- Mgmt: susceptibility, ISO PMID:15885889
- Mir100: ISO from CTD PMID:30026881
- Mir132: ISO from CTD PMID:34755307
- Mir145a: ISO from CTD PMID:30026881
- Mir152: severity, ISO PMID:30015946
- Mir186: ISO from CTD PMID:34291859
- Mir193b: ISO from CTD PMID:35764155
- Mir221: ISO from CTD PMID:35764155
- Mir27a: ISO from CTD PMID:35764155
- Mir29c: ISO from CTD PMID:30026881
- Mir34b: ISO from CTD PMID:30026881
- Mir494: ameliorates, ISO PMID:36098468
- Mir532: ISO from CTD PMID:30639441
- Mir93 (microRNA 93): ISO from CTD PMID:35764155
- Mir99a: ISO from CTD PMID:30026881
- Mki67: ISO from ClinVar; ISO PMID:20367636
- Mlh1: disease progression, ISO PMID:15296997
- Mmp13: ISO PMID:11054671
- Mmp1a: ISO PMID:17986285 | severity, ISO PMID:11705862
- Mmp1b: ISO PMID:17986285 | severity, ISO PMID:11705862
- Mmp2: ISO PMID:17466450; ISO from CTD PMID:30548095
- Mmp9: ISO PMID:17466450; ISO from CTD PMID:30548095
- Mocs2: ISO from ClinVar PMID:28492532
- Mpo: ISO from CTD PMID:14729580
- Mre11a: ISO from ClinVar | susceptibility, ISO PMID:18638378
- Msh2: ISO PMID:18389386; ISO PMID:22883484; ISO from ClinVar PMID:25741868; 1 more | disease progression, ISO PMID:18254781
- Msh6: disease progression, ISO PMID:18254781
- mt-Atp8: ISO PMID:15254717
- mt-Cytb: ISO PMID:18245469
- mt-Nd2 (NADH dehydrogenase 2, mitochondrial): ISO PMID:15254717
- Mt2 (metallothionein 2): ISO from CTD PMID:16565513
- Mt3: ISO from CTD PMID:16854967
- Mthfr: ISO from CTD PMID:22747749 | susceptibility, ISO PMID:19837268; ISO PMID:20146887; ISO PMID:22126575
- Mtor: ISO from ClinVar; ISO from CTD PMID:36115647 | treatment, IMP PMID:19261747
- Mtr: ISO from ClinVar | susceptibility, ISO PMID:19837268
- Muc1: ISO PMID:10468735
- Muc5b: ISO PMID:19191526
- Myc: IDA PMID:22028816; ISO from CTD PMID:2228319 | disease progression, ISO PMID:20939013 | susceptibility, ISO PMID:23284801
- Myh3 (myosin, heavy polypeptide 3, skeletal muscle, embryonic): ISO from ClinVar PMID:28492532
- Nat1: ISO from CTD PMID:16003747
- Nat2: ISO from CTD PMID:10022756 | susceptibility, ISO PMID:16327307
- Ncan: ISO from CTD PMID:26039340
- Ncor1: ISO from ClinVar; ISO from CTD PMID:21822268
- Ncstn: IAGP from MouseDO; ISO from ClinVar
- Ndufs2: ISO from ClinVar PMID:17576681
- Nectin1: ISO from ClinVar PMID:10932188
- Nectin2: ISO from CTD PMID:29321541
- Nedd4: ISO from ClinVar; ISO PMID:17726579
- Nek9: ISO from ClinVar PMID:16199547
- Nf1: ISO from ClinVar PMID:10712197
- Nme1: ISO PMID:7614395
- Nme2: ISO PMID:7614395
- Nos3: ISO PMID:10475345
- Notch1 (notch 1): ISO from ClinVar PMID:15472075
- Nqo1: ISO from CTD PMID:8631603 | treatment, ISO PMID:21213404
- Nrsn1: ISO from CTD PMID:26039340
- Ogdh (oxoglutarate (alpha-ketoglutarate) dehydrogenase (lipoamide)): ISO from ClinVar PMID:28492532
- Or8s2: ISO from CTD PMID:26039340
- Otoa: ISO from ClinVar PMID:24033266
- P3h1: ISO from ClinVar PMID:25741868
- Pabpc1: ISO from ClinVar; ISO from CTD PMID:25783786
- Pcx: ISO from ClinVar PMID:23973720
- Pde1a: ISO from ClinVar PMID:25741868
- Pex6 (peroxisomal biogenesis factor 6): ISO from ClinVar PMID:28492532
- Phb1: ISO PMID:8062216
- Pigt: ISO from ClinVar PMID:25741868
- Pip5k1a: ISO from ClinVar; ISO from CTD PMID:34755307
- Plau: ISO PMID:16825821; ISO PMID:18336603 | treatment, ISO PMID:19010488
- Plk1: ISO from ClinVar; ISO PMID:15761500 | severity, ISO PMID:16837776
- Pmf1: disease progression, ISO PMID:19088041
- Pms2: ISO from ClinVar | susceptibility, ISO PMID:19692168
- Polb: ISO from ClinVar; ISO from CTD PMID:8631603
- Pold1: ISO from ClinVar PMID:23263490
- Pole: ISO from ClinVar PMID:16199547
- Pon1: ISO from CTD PMID:35764155
- Por: ISO from ClinVar; ISO from CTD PMID:8631603
- Pparg: ISO from ClinVar; ISO PMID:18712722
- Ppp3cc: ISO from CTD PMID:29275364
- Prdm2: ISO from CTD PMID:26039340
- Prkca: disease progression, ISO PMID:15922420 | severity, ISO PMID:16008942
- Prune1 (prune exopolyphosphatase): ISO from ClinVar PMID:28492532
- Psca: ISO from CTD PMID:19648920
- Psmb2: ISO from CTD PMID:26039340
- Ptch1: ISO from ClinVar PMID:25741868
- Pten: IAGP from MouseDO; ISO from ClinVar PMID:10866302; ISO PMID:9671402 | disease progression, ISO PMID:18190825
- Ptgs2: IMP PMID:18222600; ISO from CTD PMID:10582676 | disease progression, ISO PMID:21255800 | susceptibility, ISO PMID:18381966
- Ptpn13 (protein tyrosine phosphatase, non-receptor type 13): ISO from ClinVar PMID:25741868
- Rab23: ISO from ClinVar PMID:25741868
- Rab27a: ISO from ClinVar; ISO from CTD PMID:34291859
- Rab27b: ISO from CTD PMID:34291859
- Raf1: ISO from ClinVar PMID:24033266
- Ralbp1: ISO from ClinVar; ISO PMID:17606711
- Ralgps1: ISO from ClinVar; ISO from CTD PMID:26039340
- Rassf1: ISO PMID:12222680; ISO from CTD PMID:15987713; ISO PMID:18702824
- Rb1: ISO from CTD; ISO from OMIM; ISO from ClinVar PMID:10486322 | disease progression, ISO PMID:17026804
- Rela: IEP PMID:18089718 | disease progression, ISO PMID:18188593
- Retn: ISO from ClinVar; ISO PMID:18373357
- Rhoa (ras homolog family member A): ISO from CTD PMID:19896475 | disease progression, ISO PMID:12855641
- Rpgrip1l: ISO from ClinVar PMID:17576681
- Rrm2 (ribonucleotide reductase M2): IEP PMID:21139803; ISO from ClinVar
- Runx3: ISO PMID:16230397
- S100a8: IEP PMID:17970044
- S100a9: IEP PMID:17970044
- S100b: IEP PMID:17970044
- Sbds: ISO from ClinVar PMID:12496757
- Sdhb: ISO from ClinVar PMID:17576681
- Sec23a (SEC23 homolog A, COPII coat complex component): ISO from ClinVar PMID:25741868
- Serpine1: ISO PMID:19010488
- Serping1 (serine (or cysteine) peptidase inhibitor, clade G, member 1): ISO from ClinVar PMID:17576681
- Sfn: disease progression, ISO PMID:17645415
- Sgsh: ISO from ClinVar PMID:25741868
- Siae (sialic acid acetylesterase): ISO from ClinVar PMID:28492532
- Sis: ISO from ClinVar PMID:16329100
- Slc11a1: disease progression, ISO PMID:16516037
- Slc12a7: ISO from CTD PMID:26039340
- Slc16a1: ISO from ClinVar PMID:25741868
- Slc19a1: ISO from ClinVar; ISO from CTD PMID:21760912
- Slc37a4: ISO from ClinVar PMID:22899091
- Smad2: IEP PMID:15548366; ISO from ClinVar
- Smad4: ISO PMID:11783019
- Smc1a: ISO from CTD PMID:24121791
- Smc1b: ISO from ClinVar; ISO from CTD PMID:24121791
- Socs1: ISO PMID:17522834 | disease progression, ISO PMID:16242928
- Sod1: ISO from ClinVar; ISO from CTD PMID:35764155
- Sod2: ISO from CTD PMID:14729580; ISO PMID:17974967
- Sos1: ISO from ClinVar PMID:16199547
- Sox2: ISO from CTD PMID:29396848
- Sox4: ISO PMID:16585165
- Sparc: ISO PMID:17149610 | disease progression, ISO PMID:11696817
- Spink1: disease progression, ISO PMID:16327984
- Spp1: ISO PMID:21483670
- Src: ISO from CTD PMID:11723127
- Srsf9: ISO from ClinVar; ISO PMID:22178073
- Stag2: ISO from CTD PMID:24121789; ISO from ClinVar PMID:28492532
- Stat3: ISO from CTD PMID:36115647
- Stk4: ISO from ClinVar PMID:28492532
- Sult1a1: ISO from ClinVar; ISO PMID:14643027
- Tacc3: ISO from ClinVar; ISO from CTD PMID:24121792
- Tbc1d24: ISO from ClinVar PMID:24033266
- Tbx20: ISO from ClinVar PMID:28492532
- Tbx6: ISO from ClinVar PMID:28492532
- Tctn1: ISO from ClinVar PMID:16199547
- Terc: ISO PMID:17644139 | disease progression, ISO PMID:16104909
- Tert: ISO PMID:17644139; ISO from CTD PMID:19151717; ISO from ClinVar PMID:23348503
- Tff1: ISO PMID:18283638
- Tfrc: ISO from ClinVar; ISO from CTD PMID:16904380
- Tgfbr1 (transforming growth factor, beta receptor I): ISO from ClinVar PMID:25741868; ISO PMID:9363992
- Thbs1: severity, ISO PMID:20299037
- Timp2: ISO PMID:17466450; ISO from CTD PMID:30548095 | disease progression, ISO PMID:17374529
- Timp3: ISO PMID:18082200
- Tlr2: ISO PMID:23142523
- Tlr4: treatment, IMP PMID:19788935
- Tnf: ISO from CTD PMID:1674182
- Tnfrsf10b: ISO PMID:16217763
- Tnni2: ISO from ClinVar PMID:25741868
- Tns2: ISO from ClinVar PMID:28492532
- Top2a: disease progression, ISO PMID:19913893
- Tor1aip1: ISO from ClinVar PMID:25741868
- Trp53: EXP from CTD PMID:11376694; ISO from ClinVar PMID:10411893; ISO from ClinVar PMID:10519380; 1 more | disease progression, ISO PMID:18208803
- Trp63: disease progression, ISO PMID:19690775
- Trp73: ISO from ClinVar | disease progression, ISO PMID:10383132
- Trpm4: ISO from ClinVar PMID:28492532
- Trpv1: ISO from ClinVar; ISO from CTD PMID:19502594
- Try4: ISO from CTD PMID:15987713
- Tsc1: ISO from ClinVar PMID:10227394
- Tsen54: ISO from ClinVar PMID:25741868
- Tymp: ISO from CTD PMID:11103787 | disease progression, ISO PMID:16937303
- Tyms: ISO PMID:18463958
- Uba1: ISO from ClinVar PMID:25741868
- Ube2i: ISO PMID:16407042
- Ubr4 (ubiquitin protein ligase E3 component n-recognin 4): ISO from ClinVar PMID:25741868
- Ugt2b34: ISO from CTD PMID:15615884
- Usp7: ISO from ClinVar; ISO from CTD PMID:26039340
- Vegfa: ISO PMID:22895562
- Vegfc: disease progression, ISO PMID:17094484
- Vegfd: disease progression, ISO PMID:17970053
- Vhl: ISO PMID:19399409
- Vldlr: ISO from ClinVar PMID:25741868
- Vwa1: ISO from ClinVar PMID:25741868
- Vwa3a: ISO from CTD PMID:26039340
- Wif1: disease progression, ISO PMID:14517837; ISO PMID:18325051
- Wnk1: ISO from ClinVar PMID:25741868
- Wnt7b: ISO PMID:9461004
- Xdh: ISO PMID:20087949
- Xrcc1: ISO from ClinVar | susceptibility, ISO PMID:18272472; ISO PMID:18765423
- Yjefn3: ISO from CTD PMID:26039340
- Zfp609: ISO from CTD PMID:35567596

Genes annotated directly: ISO from ClinVar (4297):
1110004F10Rik, 1700020A23Rik, 1700030J22Rik, 1700113H08Rik, 1810030O07Rik, 2310022B05Rik, 2310057M21Rik, 2310061I04Rik, 2810039B14Rik, 3110009E18Rik, 3110040N11Rik, 4930558K02Rik, 4933430I17Rik, 6430548M08Rik, 6820408C15Rik, AA986860, Aaas, Aadat, Aamp, Aar2, Aass, Aatf, Abat, Abca13, Abca2,
Abca3, Abca4, Abca6, Abca7, Abca8b, Abca9, Abcb7, Abcb8, Abcb9, Abcc1, Abcc10, Abcc12, Abcc3, Abcc5, Abcd2, Abce1, Abcf1, Abcf3, Abcg1, Abcg2, Abhd12, Abhd16a, Abhd18, Abhd3, Abhd4,
Abi1, Abi3bp, Abo, Abr, Abracl, Abtb1, Abtb2, Acaa2, Acaca, Acacb, Acad10, Acad9, Acadvl, Acan, Acap1, Acap3, Acbd4, Accs, Acin1, Ackr5, Acly, Aco1, Acot13, Acot7, Acot8,
Acox2, Acox3, Acp1, Acp6, Acr, Acrbp, Acsf2, Acsf3, Acsl3, Acss2, Acss3, Actb, Actg1, Actn1, Actr10, Actr1a, Actr1b, Actr8, Actrt3, Acvr1c, Acvrl1, Adam12, Adam19, Adam23, Adam9,
Adamts1, Adamts10, Adamts15, Adamts7, Adamts9, Adamtsl1, Adamtsl3, Adap2, Adar, Adat1, Adck1, Adck2, Adcy10, Adcy2, Adcy3, Adcy6, Add1, Add3, Adgra2, Adgra3, Adgrb3, Adgrf3, Adgrg1, Adgrg2, Adgrl2,
Adgrl4, Adgrv1, Adipor1, Adissp, Adk, Adora1, Adra1d, Adrm1, Adsl, Adss2, Adtrp, Afap1, Afap1l1, Afap1l2, Afdn, Afg1l, Afg2a, Afg2b, Afmid, Agap1, Agap3, Agbl2, Agbl5, Ager, Agfg1,
Agfg2, Agl, Ago2, Agtpbp1, Agtrap, Ahctf1, Ahdc1, Ahi1, Ahnak2, AI597479, AI837181, Aifm3, Aimp1, Ajuba, Ak4, Ak9, Akap1, Akap10, Akap11, Akap13, Akap7, Akap8, Akap9, Akp3, Akr1b1,
Akr1b10, Akr1e1, Akt1s1, Akt2, Alas1, Alcam, Aldh1l2, Aldh8a1, Aldh9a1, Alg10, Alms1, Alox5, Alpk1, Als2cl, Ambra1, Amd1, Amot, Amotl1, Amph, Amy2a5, Anapc1, Anapc11, Anapc2, Anapc5, Anapc7,
Ank1, Ank3, Ankar, Ankfn1, Ankle1, Ankle2, Ankmy1, Ankrd11, Ankrd17, Ankrd22, Ankrd40, Ankrd48, Ankrd52, Ankrd54, Anks1, Anln, Ano1, Ano10, Ano2, Ano8, Anxa1, Anxa3, Anxa4, Anxa5, Anxa7,
Anxa9, Aopep, Ap1b1, Ap1m1, Ap1m2, Ap2a1, Ap2b1, Ap3b1, Apba1, Apba3, Apbb1, Apbb2, Api5, Apip, Aplf, Apln, Apold1, Appl1, Aqp7, Aqr, Arap1, Arb2a, Arel1, Arf3, Arf5,
Arfgap2, Arfgef2, Arfip2, Arfrp1, Arglu1, Arhgap1, Arhgap10, Arhgap12, Arhgap15, Arhgap21, Arhgap26, Arhgap27, Arhgap31, Arhgap32, Arhgap33, Arhgap39, Arhgap4, Arhgap5, Arhgap9, Arhgef1, Arhgef10, Arhgef11, Arhgef16, Arhgef18, Arhgef19,
Arhgef2, Arhgef26, Arhgef28, Arhgef37, Arhgef4, Arhgef5, Arhgef7, Arid1b, Arid2, Arid3a, Arid3b, Arid4b, Arl1, Arl6ip5, Armc10, Armc8, Armh3, Arpc2, Arrb1, Arrb2, Arrdc3, Arv1, Arvcf, Asap2, Asb1,
Asb13, Asb7, Asb8, Ascc1, Ascc3, Ash1l, Asph, Aspm, Aspscr1, Astn1, Atad1, Atad2, Atad3a, Atf6, Atf6b, Atf7ip2, Atg10, Atg13, Atg16l1, Atg16l2, Atg2a, Atg3, Atg4b, Atg5, Atg7,
Atg9a, Atl1, Atp10b, Atp10d, Atp11b, Atp13a1, Atp13a2, Atp13a4, Atp1a4, Atp23, Atp2a2, Atp2b1, Atp2c1, Atp2c2, Atp4a, Atp5f1a, Atp5if1, Atp5mk, Atp5pf, Atp5po, Atp6v0a1, Atp6v0a2, Atp6v0a4, Atp6v0b, Atp6v0d1,
Atp6v1c2, Atp6v1f, Atp8b2, Atp9a, Atp9b, Atpaf2, Atrn, Atrx, Atxn10, Atxn2, Atxn3, Atxn7l2, Atxn7l3, AU040320, Auh, Aup1, Aurkc, Auts2, Avil, AW554918, Axl, Azgp1, B3gat2, B3glct, B3gnt4,
B4galnt3, Babam1, Babam2, Bag3, Bag6, Bahcc1, Baiap2l2, Bank1, Banp, Barx2, Baz1a, Baz1b, Baz2a, Bbc3, Bbs2, Bbs4, Bbs9, BC004004, BC028528, BC051019, Bcam, Bcap31, Bcas2, Bckdk, Bcl2l12,
Bcl2l14, Bcl3, Bcl7a, Bcl7b, Bclaf1, Bcorl1, Bcr, Bdh1, Bdh2, Bdkrb2, Bdp1, Bend2, Bend6, Bend7, Best1, Bet1, Bet1l, Bgn, Bicd2, Bicral, Bin1, Bin2, Birc2, Birc6, Blcap,
Blm, Bloc1s2, Bltp2, Bltp3a, Bltp3b, Blvra, Blzf1, Bmal1, Bmp1, Bmp2k, Bmp6, Bmp7, Bmp8a, Bms1, Bnip1, Boc, Bod1, Bod1l, Bora, Borcs5, Bphl, Bpifa1, Bpnt1, Braf, Brd1,
Brd10, Brd2, Brd7, Brd8, Bri3bp, Brsk1, Brwd1, Bsg, Btaf1, Btbd1, Btbd16, Btrc, Bub1, Bub1b, Bud13, Bud23, Bysl, Bzw2, C1qbp, C1s1, C2, C2cd2, C2cd5, C3, C3ar1,
C87436, C8g, C9orf72, Ca11, Caap1, Cab39, Cabin1, Cachd1, Cacna1d, Cacna1h, Cacnb2, Cacnb3, Cacng2, Cacul1, Cad, Cadm4, Cadps, Calcoco1, Calcoco2, Cald1, Camk1d, Camk1g, Camk2a, Camk2g, Camkk2,
Caml, Camsap1, Camsap2, Camsap3, Camta1, Camta2, Cant1, Canx, Cap1, Cap2, Capn1, Capn10, Capn3, Capn5, Caprin2, Capstert, Capza1, Capzb, Card6, Carf, Carmil1, Caskin2, Casp1, Casp4, Casp7,
Casp8, Casq1, Catsperg1, Cav2, Cbfa2t2, Cblif, Cbs, Cbx1, Cbx6, Cc2d1b, Ccar1, Ccdc106, Ccdc127, Ccdc146, Ccdc158, Ccdc159, Ccdc170, Ccdc18, Ccdc181, Ccdc186, Ccdc25, Ccdc30, Ccdc38, Ccdc40, Ccdc47,
Ccdc50, Ccdc57, Ccdc59, Ccdc6, Ccdc62, Ccdc73, Ccdc74a, Ccdc88a, Ccdc91, Cchcr1, Ccm2, Ccn3, Ccnb1, Ccnb2, Ccne2, Ccnf, Ccnjl, Ccnl2, Ccnt2, Ccp110, Ccr2, Ccr8, Ccser1, Ccser2, Cct3,
Cct4, Cct5, Cct7, Ccz1, Cd109, Cd164, Cd247, Cd276, Cd2bp2, Cd300c, Cd38, Cd3d, Cd40, Cd46, Cd5, Cd55, Cd63, Cd68, Cd69, Cd96, Cdadc1, Cdan1, Cdc123, Cdc14a, Cdc20,
Cdc27, Cdc34, Cdc42bpa, Cdc42bpg, Cdc45, Cdc5l, Cdc6, Cdca7, Cdca8, Cdh10, Cdh11, Cdh23, Cdin1, Cdk10, Cdk12, Cdk13, Cdk17, Cdk18, Cdk20, Cdk5rap1, Cdk5rap2, Cdk7, Cdkal1, Cdkn2c, Cdkn3,
Cds2, Cebpz, Cecr2, Cel, Celf1, Celsr1, Celsr3, Cemip2, Cenatac, Cenpc1, Cenpe, Cenpi, Cenpo, Cenpp, Cenpt, Cep112, Cep128, Cep164, Cep192, Cep250, Cep55, Cep57, Cep63, Cep70, Cep72,
Cep78, Cep85, Cep85l, Cep89, Cercam, Cers5, Cert1, Ces2h, Ces4a, Cfap100, Cfap206, Cfap251, Cfap300, Cfap45, Cfap92, Cfap97, Cfb, Cfd, Cfdp1, Cfhr1, Cflar, Cgas, Cgnl1, Chaf1a, Chaf1b,
Chchd1, Chchd7, Chd1, Chd3, Chd4, Chd8, Chd9, Chfr, Chi3l1, Chid1, Chka, Chl1, Chmp1a, Chmp5, Chodl, Chpf2, Chpt1, Chrac1, Chrd, Chrdl1, Chrna5, Chrna7, Chst10, Chsy3, Chtf18

Identifier: DOID:11054
Synonyms: bladder cancer; bladder cancers; cancer of bladder; cancer of the bladder; malignant tumor of urinary bladder; tumor of the bladder
Parent terms: is a urinary system cancer; is a Urinary Bladder Neoplasm
Child terms with annotated genes: bladder carcinoma (11)
